Disease: Pseudohyperkalemia Cardiff
Species: Homo sapiens
Database: DisGeNET, all sources
UMLS: C1861453
Class: Disease or Syndrome

Score 0.3 or more (1):
SLC4A1

Score 0.1 to 0.3 (8):
- GPT (glutamic--pyruvic transaminase)
- IFNA1 (interferon alpha 1)
- IFNA2 (interferon alpha 2)
- IFNA13 (interferon alpha 13)
- IL10 (interleukin 10)
- PAEP (progestagen associated endometrial protein)
- PNPLA3 (patatin like domain 3, 1-acylglycerol-3-phosphate O-acyltransferase)
- IFNL3 (interferon lambda 3)

Score below 0.1, mostly text-mined (209):
IFNL4, CXCL10, ADIPOQ, MIR122, AFP, FBL, IFNG, TNF, HFE, IL6, TLR3, CLTC, STOM, HLA-C, IGF1, ITPA, LEP, LGALS3BP, MTHFR, RBP4, TP53, VDR, TLR7, TM6SF2, HAMP,
IL21, APOB, SCARB1, GEM, HLA-A, HLA-B, HLA-DQA1, HLA-DRB1, IFNB1, IL15, KIR3DL1, SLC2A1, TLL1, TLR2, TLR4, SOCS1, SOCS3, IL22, UGT1A1, MIR145, MIR146A, PLIN2, AGTR1, ANGPT2, APOA1,
APOE, APP, AQP4, ARG1, ATM, BCL2, BCL2A1, BCL6, BGN, VPS51, CAD, CASP1, CD247, CD14, CD27, CD34, CD38, CD69, CHI3L1, CCR5, CMKLR1, CNR1, CNR2, CPT1A, CRP,
CSF2, CST3, CTLA4, CYP2E1, DBP, DDX5, DPP4, EPO, ETFA, ETV6, FBP1, FCAR, FOXM1, GGT1, GPC3, GOT1, GOT2, CXCR3, HBB, HLA-DQA2, IGF1R, IL4, IL5, CXCR2, IL10RA,
TNFRSF9, IL17A, IMPDH2, ITGAE, JUN, KDR, L1CAM, LAG3, LALBA, LAMC2, LBP, LGALS9, LPL, SMAD4, MBL2, NUDT1, MTTP, MUC1, MX1, NCAM1, OGG1, PECAM1, PIK3R2, PPP2CA, PTPA,
RARRES2, PLAAT4, RIT2, CCL4, CCL22, CXCL11, SLC6A4, SPP1, STAT1, TAPBP, TGFA, TGFB1, TNFRSF1A, TRAF6, TNFSF4, VCAM1, VEGFA, NR0B2, ABCB11, IER3, SEMA5A, SLC33A1, EIF2AK3, GDF15, RNF7,
NR1D2, AKT3, SEMA3C, WDHD1, POLG2, USP18, KLF12, SPEN, RIGI, GALNT8, SLC17A5, TBK1, TBX21, SLC40A1, IL21R, GOLM1, TLR8, GHRL, RTEL1, RALGAPB, AICDA, MAVS, IFIH1, MBOAT7, CYBRD1,
SEMA6D, SIKE1, RNF34, SLC4A11, CYP2R1, RBM45, A2ML1, IFNLR1, IFNL2, IFNL1, CISD3, MIR106A, MIR130A, MIR192, MIR195, MIR199A1, MIR199A2, MIR19A, MIR21, MIR221, MIR224, MIR27A, MIR296, MIR34A, MIR324,
GGTLC5P, MIR602, GGTLC3, GGT2P, GGTLC4P, CD24, MIR1307, HEIH, PGR-AS1
